Organism: Homo sapiens
Source: miEAA, NPInter mature

microRNAs (3):
- hsa-miR-96-5p
- hsa-miR-182-3p
- hsa-miR-1271-3p

microRNA set: RP11-472I20.1
